Organism: Mus musculus
Source: Rat Genome Database disease ontology annotations (part 2 of 2)
Evidence codes: IAGP association of genotype and phenotype; ISO sequence orthology

Genes annotated directly: ISO from ClinVar, continued:
Slc23a2, Arhgef11, Ctnnbl1, Farsb, Cfap206, Col15a1, Slc22a15, Nova1, Ano8, Garre1, C2, Slc38a5, Ddx31, Steep1, Mrpl23, Ppp2r3d, Glod5, Spag1, Gpi1, Atp6v0e2, Atg4a, Dgki, Sts, Ptgs2, Msi1,
Atxn1, Rab19, Amot, Zfyve16, Fbxo45, Tex2, Gypc, Ammecr1, Myo5a, Tll2, Trmt1l, Amd1, Aspm, Itpr1, Nmt2, Snhg12, Rgn, B3glct, Pm20d2, Ice1, Tex261, Slc26a6, Vps39, Entrep3, Mettl3,
R3hdm1, Prkaa2, Mterf4, Slc12a9, Ndufb5, Utp14a, Dck, Tktl1, Cep104, Nup88, Ankrd44, Ebp, Cd55, Rabl6, Herpud1, Eif5b, Dcaf10, Plppr1, Epha1, Fbxw7, Csnk1g3, Apc, Kif13b, Morf4l1, Rasgrp3,
Cimip2c, Sepsecs, Adgrg4, Tdrd9, Dock6, Rcbtb1, Capn7, Mff, Rnf10, Afdn, Ercc3, Tpst2, Rfx5, Cnnm3, Ddx60, Heatr5a, Ccdc17, Snx17, Cited1, Chaf1b, Col5a2, Dennd4c, Tapt1, Capza1, Slc7a10,
Fam120c, Pin4, Senp2, Nr4a3, Clcn6, Eif2a, Hltf, Sumf2, Sox13, Mttp, Zfp512b, Guca1b, Mx1, Ccdc66, Chd7, Ifi27l2a, Dusp22, Eml6, Mtss1, Rnf44, Ndor1, Nek3, Ipp, Frmpd4, Chrdl1,
Nt5m, Mpdz, Adam2, Atic, Mbd2, Hmgb2, Scpep1, Cxcl14, Ezr, Mrpl1, Exoc4, Srebf2, Klhl7, Etaa1, Sema6a, Eno1, Rpl10a, Fmo4, Tmem259, Aff4, Ephb1, Pdlim5, Pcbp2, Dnajc15, Pilra,
Sec24c, Zfp688, Ercc8, Cacnb1, Fuca1, Stk38, Col7a1, Acvr1c, Exosc9, Pkd1, Rab11fip1, Rbms3, Pkp2, Dcaf17, Nup214, Pip, Metrnl, Agxt2, Rnf182, Ostm1, Zmym2, Marveld3, Kcmf1, Vps35, Irf5,
Slc60a2b, Nup210l, Luc7l, Tor1aip1, Chst7, Cntln, Rpusd3, Pik3c3, Ints1, Aldh2, Chpf, Adgrg6, Fnbp4, Bnc2, Arhgap25, Prkcb, Lmbr1, Reps1, Plod2, Eef1a1, Gigyf2, Slc2a4, Mcts1, Dap, Rab25,
Clstn2, Arhgap28, Irak3, Zzz3, Bloc1s3, Moxd1, Ppp1r15a, Dock3, Pdk4, Snx19, Calm3, Tcf25, Scap, Vamp4, Fgf11, Usp34, Slc37a3, Sec14l1, Vegfa, Sirt2, Mettl24, Sorbs2, Rpl41, Adgrl2, Ubap1,
Chd6, Eqtn, Acap3, Sh3tc1, Arrb2, Phf3, Mtr, Camkmt, Tsr2, Akr1b10, Slc10a3, Sh3pxd2a, Ppp4c, Arid1b, B4galt7, Cdca7l, Agtpbp1, Sar1b, Klhl30, Ints7, Golga2, Ltf, Tatdn2, Txndc15, Ca12,
Ap3s1, Dynlt3, Smim7, Tmem182, Atp10d, Dlat, Gga2, Wdr5, Arl6, Myh9, Rars1, Best2, Sec62, Erf, Hfm1, Rab3gap1, Arhgef2, Spx, Ppp1r14c, Trpm3, Dnai4, Taf1c, Rps6ka1, Anapc4, Mia2,
Rab3b, Pola1, Sash3, Syn2, Srpk3, Med24, Dyrk1b, Serinc3, Shq1, 1700088E04Rik, Atp10b, Mansc4, Tnfrsf14, Fbxo28, Noazfp, Fxyd1, Pgm5, Aup1, Ccar1, Tsacc, Pyroxd1, Abca13, Steap4, Rasgef1c, Tmc8,
Gata1, Dus1l, Pou2f2, Rps16, Zfp280d, Scp2, Fras1, Glra1, Cap1, Zfp39, Melk, Adgrl4, Shc2, Has2, Scfd1, Cox7b, Prkci, Wdr7, Rapgef4, Ythdf3, Cbfa2t2, Tbc1d8, Mbd5, Stim1, Selenof,
Rgl1, Clu, Slc26a7, B9d1, Uxt, Stxbp5, Esyt2, Col25a1, Dhps, Cyria, Glrx3, Ano4, Avl9, Uprt, Eif5a, Phf10, Nxf1, Adgrl3, Aqr, Pabir3, Vps8, Neu1, Appl2, Tdg, Cox11,
Egfr, Mccc1, Mtss2, Nr1i3, Folh1, Atp6v1b1, BC028528, Ints8, Rbm39, Fggy, Muc4, Papss2, Stox2, Fbxo32, Polr3gl, Knstrn, Crybg3, Ssbp2, Tomm70a, Hdac6, Myl6, Cops6, Itm2a, Klhl8, Sema6c,
Havcr1, Ctps1, Aktip, Ptgds, Ppih, Relb, Sptlc2, Nos3, Tspan33, Atf6, Secisbp2l, Impa1, Zbtb49, Ccdc34, Tmem101, Adgra2, Prrg1, Grid2ip, Arfgap2, Crocc, Nop58, Tle1, Pxk, Zcchc2, Ints3,
Ncstn, Plk1, Pdk2, Kat2a, C1galt1c1, Zc3h15, Frmd4a, Ythdf2, Amt, Dimt1, Ccdc25, Zfp57, Lin54, Rai2, Tmc1, Astn2, Lypla2, Esrp1, Ndufa5, Chtf18, Mro, Ppif, Wdr91, Ppp6r1, Tcirg1,
Spred2, Csn3, Alg1, Ppp1r13l, Gabrp, Nod1, Txnrd3, Itch, Gtf2b, Sema3d, L3mbtl3, Hdac9, Tgm1, Ifnar1, Nsmce1, Camk2b, Myh10, Naa10, Cyrib, Pgap6, Dnah12, Rundc3b, Ripk2, Fsip2, Il11ra1,
Tbl3, Eif3b, Tmem161b, Zfp426, Chn2, Smo, Dnase1l1, Ctps2, Arhgap23, Ddx1, Kmt2a, Gabbr1, Rhoc, Nop56, Lrp1b, Mdn1, Pih1d1, Eri3, Lrp10, Mrpl9, Dnaaf10, Zc3h12d, Phf8, Cfap410, Maml1,
Mcm3ap, Pip5k1b, Slc35b4, Phf12, Cep20, Atosa, Stap1, Lrrc69, Grk6, Insig1, Slain2, Ipo9, Acin1, Ifi35, Slc19a1, Setd3, Mtfr1, Il13ra1, Cass4, Smyd5, Fxyd5, Rnf38, Ar, Ptprc, Nol7,
Nt5dc2, Fxr1, Ddr1, Ranbp17, Sh3bp1, Ip6k1, Kif23, Chd1, Ogfrl1, Itfg2, Slc27a5, Opa1, Esrrg, Dpy19l4, Map4k3, Zeb2, Tmem141, Zfp212, Tbx18, Arhgap26, Fat4, Taf2, Maged2, Alg13, Vps54,
Cltc, Vps45, Ift27, Mpp1, Mtrf1, Spire2, Garnl3, Sytl4, Atp5f1b, Ubn2, Celf1, Asb15, Xpc, Akap8l, Vwc2, Hexd, Auh, Lnpep, Entpd6, Tinag, Ncor1, Sp100, Card14, Uqcrb, Kctd8,
Naip2, Ppil3, Satl1, Rhd, Ror2, Pqbp1, Tnfrsf1a, Rhbdd2, Llgl2, Espl1, Eftud2, Dennd1c, Unc13a, Rwdd4a, Slc30a9, Gtf2ird1, Fgl1, Mat2b, Iqcf3, Ptges3, Map3k15, Lmod1, Foxn1, Ppp6c, Fam117b,
Krit1, Tsga10, Hycc1, Exoc5, Pigq, Ankzf1, Plppr4, Lmna, Slitrk2, Tmem234, Kifc2, Nek11, Alk, Alpk3, Fam3b, Snx18, Ift122, Adgre1, Kif11, Cdh4, Fryl, Tob1, Ubr1, Ccdc69, Fyco1,
Ddx51, Sstr1, Nek4, Serhl, Mep1b, Ankfy1, Zfp773, Mtpap, Pik3c2b, Eefsec, Abcb7, Zbtb25, Ephx2, Col19a1, Gpr39, Faah, Nap1l4, Fgd4, Psmb4, H2-Aa, Nbeal1, Dcaf12l1, Morc3, Ckap5, Hivep3,
Cherp, Lce1m, Nfkbil1, Polr2b, Hoxd9, Castor1, Orc5, Ptpn1, Vwde, Zfp687, Ube2a, Ppp1r36, Bdp1, Sorcs2, Jpt1, Eif2b1, Pals2, Usp33, Fate1, Ccdc146, Mtfp1, Tmem25, Dclre1b, Wnk1, Hmgn1,
Rps6ka2, Efcab6, Lrrc8a, Zfat, Atp6v0e, Elk1, Mlh3, Ppie, A430005L14Rik, Cdyl, Pde4dip, Poldip2, Tmem87a, Dnajc7, Cchcr1, Vav3, 2410004B18Rik, Farp1, Prkag2, Mcf2, Ptchd1, Ccnq, Irag1, E2f4, Ubn1,
Snx12, Arfgef1, Spag6, Atp13a2, Mtx2, Ptchd4, Aldh7a1, Ltap1, Chmp2a, Tg, Pbdc1, Zswim2, Ppox, Tnn, Zmynd10, Wbp11, Picalm, Sigirr, Slc45a4, Mcmbp, Acbd6, Ttc39a, Xpot, Pde10a, Ulk4,
Nudcd1, Kifc1, Crmp1, Mapk9, Rab37, Zmat1, Casp7, Ecd, Sdk1, Cct5, Tbc1d5, Ppp2r5c, Cckar, Psip1, Haus7, Tenm1, Anapc1, Rusf1, Tbl1x, Hhatl, Fam234b, Tyk2, Fbxl18, Triobp, Man2b1,
Cybrd1, Lamp2, Nrbp1, Iba57, Ide, Armcx3, Capn2, Tmem35a, Rfc1, Skap2, Thsd7a, Foxp2, Morf4l2, Nsmaf, Stxbp3, Eif2ak3, Strap, Rhot1, Atp1b3, Nalf2, Bclaf1, Ufsp2, Rbm3, Pik3r1, Papola,
Mdh2, Krabd5, Supt7l, Septin2, Igfbp2, Slc18a2, Cgnl1, Abca7, Exo5, Zxdc, Me1, Nox1, Rgs3, Plekha1, Wasl, Fabp3, Scaf11, Stx18, Lrig2, Hmgb3, Pde11a, Otud5, Spink5, H2-Ab1, Orc3,
Slc41a3, Tdrkh, Tspyl2, Nsun6, Ptpn2, Dync1li2, Atr, Nsun3, Rps4x, Mfge8, Ywhaz, E4f1, Tmed5, Gba2, Brs3, Sel1l3, Itpa, Marchf7, Tnmd, Smc1a, Actr3, Cacna2d3, Pdcd5, Sike1, Bex4,
Nlrc3, Trap1, Gtpbp2, Gstm4, Srgap1, Mfn1, Peg10, Lpar4, Pnp2, Rnf170, Pola2, Nubpl, Pla2g4f, Slf1, Uso1, Pygo1, Pes1, Slit3, Vgll1, Cryab, Parp2, Arfgef3, Rasgef1b, Cdh12, Xpo7,
Nfkbie, Cnot6, Sdc1, Ammecr1l, Bicra, Blnk, Ufc1, Prf1, Polr3b, Cnn2, Apln, Ssxb5, Tspan5, Dusp9, Coro1c, Hccs, Limd2, Mcoln2, Ttc22, Txlng, Gmps, Cyb5b, Hmgn2, Prps2, Cblb,
Padi4, Tmem255a, Cnot12, Hdac1, Tmem33, Prcc, Trim7, Fhl1, Pjvk, Hoxb1, Utrn, Suclg2, Mid2, Rsph14, Ttll12, Hbp1, Pclo, Fhod1, Eps15, Als2, Ambra1, Kyat3, Itgav, Rab9, Cyfip2,
Nudt16l1, Spint1, Osbpl3, Zfp410, Rnf213, Rpusd2, Fgf13, Usp51, Ccdc186, Plekhj1, Usp53, Efnb1, Ankrd31, Shd, Fdft1, Hmmr, Itih4, Syne1, Kidins220, Ebag9, Wnk3, Prickle3, Ints6, Dtnbp1, Zc3h14,
Nr2e1, Amer1, Tarbp2, Dip2a, Smap2, Zfp185, Smarca1, Foxi1, Cbs, Rasef, Cenpi, Disp2, Ankrd22, Myh14, Dcbld1, Fktn, Clstn1, Mmut, Slc39a10, Fig4, Pla2r1, Timm8a1, Saxo6, Dpp4, Simc1,
Adgrf5, Septin11, Uba1, Mgst2, Grip2, Nexn, Kcnq4, Wdr43, Ptprg, Tnrc6a, Ppef1, Clcnka, Tlr4, P4htm, Slc25a39, Tmx1, Zfp692, Adamtsl3, Pak3, Cwf19l2, Kif5b, Itfg1, Tagln2, Grk5, Calr,
Hnrnpr, Nob1, Nsd1, Egr2, Arpc2, Paxbp1, Tbc1d2b, Ccn4, Anxa6, Map7, Rassf6, R3hdm4, Cops4, Acad10, Atg9b, Nckap5, Tmem132c, Mkx, Mrps35, Btg4, Iqgap2, Ppp6r2, Mcam, Rbm18, Cep57,
Actl6a, Shroom2, Atxn1l, Ryr2, Phex, Gtf3c6, Rbmx2, Lrwd1, Washc4, Hgs, Rhox10, Bcam, Hoxd3, Aldh16a1, Ccdc28a, Clip1, Anxa4, Rack1, Dalrd3, Sema5b, Enc1, Nectin4, Azin1, Ndufv2, Tns4,
Hykk, Macrod2, Alpk2, Ccdc18, Inppl1, Gid4, Fez1, Adamts6, Heatr6, Srsf7, Rab10, Lrsam1, Ube2j1, Tnfrsf19, Dnajc21, Adam9, Bex1, Bax, E2f3, Prrc2b, Mrpl16, Tcf19, Pum3, Xirp1, Plekhm2,
Rpl19, Wdr26, Itih5, Il3ra, Pak1ip1, Araf, Egfl6, Wdr47, Miga2, Npdc1, Sptbn5, Tarbp1, Nek1, Capstert, Cdc42, Ptpn7, Retreg2, Kdm5a, Ranbp3l, Mtf2, Msl3, Pycr2, Gclc, Arl9, Adgrb2,
Cfap68, Dock2, Elf1, Srp72, Trrap, Creb3, Mob3b, Arl13b, Kazn, Cebpz, Tent5a, Galt, Grhl1, Neo1, Cdcp2, Setx, Wwox, Thrb, Srd5a1, Cd99l2, Cnn3, Snx9, Klf4, Gmpr, Kif1c,
Cast, Prdm12, Smyd3, Ibtk, Gusb, Clrn3, Lonrf3, Zfp560, Heatr5b, Spidr, Capn6, Crtac1, Ppp2r2a, Slc25a4, Stk40, Uba3, Mmp1b, Ogdhl, Galnt15, Pdk1, Apobec3, Fas, Slc12a6, Itgb8, Gfap,
Hcn3, Secisbp2, Lrrfip2, Ctdspl, Cpsf3, Skic2, Grpr, Adcy8, Adgrf1, Ankrd10, Defb1, Col5a1, Gmcl1, Wfdc1, Slc6a9, Rchy1, Gstcd, Hpcal1, Rhobtb1, Dusp10, Saxo1, Samd13, St14, Recql5, Nsun2,
Surf6, Ugp2, Macf1, Inpp4b, Csgalnact1, Dmtn, Spag16, Tbca, Zfp706, Slco2a1, Papss1, Plcb1, Dcaf1, Kpnb1, Kat2b, Zfp735, Cldn2, Sf3b1, Rrbp1, Muc6, Myo9a, Cpd, Slc7a3, Xpnpep2, Rab8b,
H2-Q1, Arid4b, Nt5dc3, Tanc2, Il18rap, Tsr3, Cdc7, Klhl24, Ube3d, Ica1l, Pik3ca, Psen2, Ero1a, Prpf4b, Ipo13, Zdhhc21, Psme2, Trmo, Bex3, Mettl5, Gpnmb, Acsl6, Myo1h, Tom1, Jup,
Mtor, Aif1l, Actr1b, Tubd1, Plin4, Mettl4, Ces3b, Afg3l2, Plch1, Eif1ad, Ppp1cb, Apod, Pira2, Lamb1, Cpxcr1, Tpmt, Rev3l, Hip1, Srpx2, Rlf, Vdac3, Mctp1, Fhdc1, Slc38a11, Npy5r,
Il1b, Tmem71, Maged1, Mylk, Ap5m1, Usp25, Chic1, Pnma3, Glis3, Ust, Rarres2, Slitrk6, Uggt1, Slc14a1, Agrn, Ncaph2, Cyp20a1, Ccdc167, Tle2, Atg13, Gbp5, Spata2l, Wasf1, Serpinb2, Trim69,
Alg3, Rab18, Dmrt2, Ppm1j, Saxo2, Pitpna, Cept1, Avpr2, Golga3, Tnr, Slc44a3, Meox2, Cib1, Nudt12, Mpo, Mterf3, Rexo1, Gcsh, Gdi1, Pgk1, Prdx3, Dmxl2, Jph3, Irs1, Cdc123,
Apoc1, Rps24, Nap1l1, Cox10, Dtnb, Pcolce, Mul1, Adcy4, Myo9b, Csde1, Smim20, Sdf4, Atg16l1, Ppp4r3a, Pcid2, Nme4, Phf6, Arid3a, Wdr64, Capn11, Atp1a2, Ifi211, Xtbd1, Chrna7, Arl10,
Dpysl2, Tmem168, Ido2, Atp11b, Slc9a9, Nub1, Tram1, Gnb1, Ushbp1, Dnah7b, Slc15a3, Rab39b, Tbcb, Rin2, Gfpt2, Cdh7, Fam185a, Rad9a, Mertk, Sec16a, Gm35938, Fbxo8, Fam20b, Sardh, L2hgdh,
Nfib, Arfip2, Tmem87b, Fkbp10, Tamalin, Rbm46, Lrch4, Agfg2, Pdhb, Col12a1, Klhl38, Cel, Rock1, Glyr1, Klc4, Rbm45, Stag2, Ubr5, Col22a1, Stat6, Slc1a4, Sbno2, Slc35b3, Trnau1ap, Slc25a33,
Phc2, Erbb2, Clcn5, Wdr59, Ctdsp1, Tpp2, Eea1, Wdr13, Dennd11, Pdhx, Pabpc5, Upf1, Rnf130, Cacnb3, Mid1, Gask1a, Espn, Ppargc1a, Dcp2, Slc14a2, Cep68, Tnk2, Epb41l5, Bag6, Acacb,
Ak7, Smim29, Cimap1b, Galns, Trpc1, Eef2, Scml2, Fat2, Fastkd1, Fam174a, B3galnt1, Trim2, Hsd17b10, Fus, Fkbp9, Apex2, Zan, Lcn2, Dab2ip, Msh4, Scin, Ephb4, Ctsa, Smpdl3b, Rcn2,
Bst1, Afap1, Pkhd1l1, Mgst3, Ilkap, Ramp1, Pdlim7, Nid2, Esrp2, Senp6, Ppm1b, H2-Eb1, Cfap221, Tube1, Mrps2, Coq8b, Tbc1d4, Sms, Sp140, Rap1gap, Gemin5, Kbtbd11, Fxn, Lgals3bp, Mecp2,
Tro, Taf1b, Tceal6, Nosip, Scnn1g, Arhgap42, Dgkh, Dnm2, Plxnb2, Adi1, Slc2a8, Golga7, Gfus, Rnpep, Tfb1m, Pitrm1, Gli3, Trim9, Pik3cd, Tnxb, Kdm4c, Cdk5rap3, Psmd8, Tnrc18, Bicd1,
Chgb, Eml2, Camk1g, Vsig4, Fam186a, Tmem47, Klhl5, Parp4, Nipbl, Echdc2, Gde1, Cd163, Ptpn3, Lsp1, Lima1, Cnbd1, Ccny, Pak2, Atp5me, Glb1, Cdhr2, Eif4e2, Dpy19l2, Itga9, Arhgap30,
Rgs18, Sulf1, Eef2kmt, Ncapd3, Gucy1b1, Heatr1, Map3k14, Atg2a, Tbc1d2, Gpm6b, Plcxd1, Ryr1, Tmem106b, Slc44a1, Phf21a, Cadps2, Nedd9, Hdac2, Bcat2, Cad, Dnajc16, Hoxa2, Fbxl19, Pbxip1, Gstm1,
Sumo1, Prox1, Slc25a40, Ssh2, Hpgds, Bltp2, Drosha, Slc4a4, Pcm1, Lamtor2, Fhod3, Eif2b4, Nxnl2, Mapk12, Mxd3, Grid2, Pwwp3b, Osgin2, Stxbp2, Acat1, Zfp644, Naaladl2, Nfrkb, Klc3, Rad52,
Pcgf3, Adamts16, Rnf20, Qser1, Dnajc10, Fbrsl1, Anp32e, Il4ra, Kif27, Epn1, Bcas2, Lrfn3, Scn5a, Hnrnpm, Tm2d3, Bend2, Slc7a2, Gng7, Tjp2, Ccbe1, Mynn, Creb3l2, Vrk2, Ap1ar, Ppig,
Terb2, Psma4, Khdrbs1, Snx5, Mphosph9, Arhgef25, Snrpe, Dnaja1, Tpsg1, Atg16l2, Dnd1, Thrap3, Cfap77, Gtpbp4, Strn, Cngb1, Cmbl, Itga10, Gm38656, Zfyve1, Tmem65, Tmc4, Slc35a2, Ccdc160, Nhsl2,
Cnksr2, Epb41l4b, Prpf8, Prpf40a, Aak1, Arhgef37, Spint2, Arhgap24, Tmx4, Dop1a, Nipsnap1, Prune2, Usp19, Aff3, Pisd, Pcdh18, Gpbp1l1, Dmgdh, Bloc1s2, Stat1, Nmd3, Furin, Rpn1, Srpx, Wbp4,
Fundc2, Tmem184c, Kifc3, Tgoln1, Asxl2, Mix23, Serinc1, Wfdc2, Mycbp2, Dgat2l6, Pcnx4, Zfp366, Afg1l, Ehbp1, Pja2, Fbln1, Bmx, Rabep1, Commd9, Serpina5, Ahcy, Nol4l, Sorl1, Lgals3, Nol3,
Taf7l, Slc39a4, Rnf128, Cdk7, Usp39, St3gal4, Dipk2b, Cdk5rap2, Sptbn1, Capn9, Mrpl14, Npnt, Ttc32, Pde7b, Smarca4, Mpl, Btn2a2, Ccdc159, Vbp1, Abcf3, Ppm1f, Ezh2, Nab1, Ppp1r12b, Nherf1,
Tbc1d20, Gpat3, Pds5a, Ash1l, C7, Syap1, Samtor, Tspan2, Epc2, Ube2d2a, Rbm41, Cma1, Mknk2, Atp2b2, Slc34a1, Nos1, Meis1, Arhgef10l, Ewsr1, Med14, Nmral1, Pitpnb, Tsnaxip1, Crebrf, Slk,
Pdpr, Mitf, Copa, Rps6kb1, Ddx3y, Akap3, Rpusd4, Hapln2, D130043K22Rik, Igsf9, Scmh1, Ccdc61, Pax8, Kcp, Gxylt2, Sft2d1, Zc3h12b, Sema3b, Crnkl1, Wipf2, St13, Slc44a2, Nkap, Litaf, Fam133b,
Ly96, Slc35f1, Nono, Gad1, Mrpl38, Pde6d, Ifih1, Golm1, H2-M2, Mgrn1, Ddx42, Slc25a43, Get4, Jcad, Epcam, Pdzd2, Copb2, Irak2, Esam, Spdya, Ndufa1, Mast4, Stard8, Rasgrf2, Ino80d,
Fam114a1, Irf1, Abcg2, Chd3, Actr8, Tbrg4, Adnp2, Iqcn, Poc5, Spag9, Metap1d, Sipa1l2, Cyb5a, Wdr54, Sipa1l3, Atp1b4, Vwa5b1, Bmp6, Abhd16a, Decr1, Pbx1, Cfap47, Abca8b, Kctd7, Gabra3,
Dync2i1, Oga, Ptcd3, Erich1, Zfp513, Tent5d, Abcg1, Sgk2, Olfml3, Ltb4r1, Dennd3, Hsp90aa1, Serinc2, Odr4, Eola1, Bin3, Bud23, Rab38, Fermt2, Dhx36, Cntn3, Ints6l, Brd4, Tnik, Fbxo2,
Plp2, Kng1, Aldh1a1, Tafazzin, Plag1, Rfng, Plekha3, Mobp, Orc2, Khsrp, Limch1, Stag3, Irak1, Cdc5l, Eif3d, Snx13, Gal3st2, Camkk1, Fam76a, Ksr2, Sfxn1, Mtfr1l, Cars2, Nme5, Brms1,
Foxk1, Auts2, Usp48, Ddx55, Pdzd4, Ano5, Gpd2, Ddx18, Maz, Mtif2, Map4, Sorbs3, Eif4a2, Trub2, Epha6, Tmlhe, Fam162a, Xrn2, Tbx21, Ptprs, Elmod3, Rpl3, Mbtps1, Lgals4, Ppp1r3f,
Rps6, Ruvbl2, Epha5, Recql4, Ndrg2, Nlrx1, Dennd2a, Emd, Dhcr24, Mov10, Odf2l, Piwil1, Cryz, Zbtb8os, Nubp2, Retnlb, Grm1, 4933402N03Rik, Srsf11, Pnpla7, Plce1, Eif1ax, Cd300a, Zfp622, Ddi2,
Psmc6, Suv39h1, Sgip1, Oxr1, Mtrex, Nnt, Htatsf1, Abca6, Dlst, Itgb1bp2, Nbeal2, Nlrc5, Mthfr, Myl3, Pnpla3, Tnpo1, Trip11, Cab39, Hpse2, Lrpprc, Rock2, Neil3, Gsk3b, Asap2, Spon1,
Spryd7, Nr2c1, Pygm, 4930579G24Rik, Gpr156, Tbc1d9b, Gin1, Xiap, Rps13, Zic3, Atp6v0c, Ep400, Cacna1f, Dner, Hexb, Cdc40, Kdsr, Srek1ip1, Mapk8ip3, Fsip1, Unc5d, Eif2s3x, Thoc2, Rrm1, Igsf5,
2210408I21Rik, Ctc1, Fam13b, Ass1, Uimc1, Fam110b, Insc, Ttc13, Tbx4, Slc2a10, Odad3, Catsper2, Ulk2, Prb1a, Armc1, Dnaaf5, Rpl30, Ca10, Ubxn4, Vat1l, Fcgr2b, Bex2, Was, Otulin, Hdac11,
Cct7, Pgrmc2, Hsd17b4, Snx24, Ripor2, Plxdc1, Styxl1, Sars2, Ergic3, Psmc4, Tmem185a, Atp8a1, Haghl, Ccdc78, Anxa1, Trim42, Kdelr2, Sgcb, Atp11c, Hacd2, Gnai3, Timm50, Pkm, Zcchc7, Pex14,
Ints15, Npm1, Spata16, Ccdc158, Mog, Thsd4, Cerkl, Vit, Map1s, G3bp2, Dpp6, Ntmt1, Ttc39b, Slc12a8, Naa16, Rtl9, Txndc17, Aamp, Dync2li1, Trim24, Cd40lg, Asb9, Safb2, Maip1, Dmxl1,
Dnajb5, S100z, Rpf1, Spp1, Ctsh, Nvl, Ppp2r5e, Slc16a2, Epha2, Camsap3, Clec16a, Rgs11, Fgd2, Dpcd, Slc6a8, Gripap1, Vps4a, Irak4, Cd164, Aste1, Hmgxb3, Col18a1, Odf2, Rplp0, Ncr3-ps,
Npas2, Btnl9, Tceanc2, Nop9, Insyn1, Btbd8, Grk2, Arv1, Bpifb4, Gnl3l, Coq4, Polq, Rtn4, Slc25a13, Eif2ak1, Tmem134, Rpl38, Tlr7, Akap12, Zfp512, Erich6b, Dll1, Phpt1, Ribc1, Usp46,
Slitrk4, Ccdc82, Tubgcp2, Smpd1, Gramd1c, Hsp90b1, Prdm14, Tes, Slc12a7, Ipo8, Nat10, Man2b2, Zfp523, Akap7, Glp1r, Rapgef2, G3bp1, Pum2, Copz2, Cyth1, Wdfy1, Slc4a9, Gadd45g, Zfp326, Lilrb4b,
Trim72, Lgals8, Cracr2a, Clhc1, Art5, Oxa1l, Pcyt1b, Rpl22l1, Atg2b, Rnf220, Tbc1d23, Snd1, Arl8a, Patj, Pcnt, Eral1, Zfp148, Uap1, Cox5a, Gpd1l, Faf2, Tmem248, Slc66a2, Gnpda1, Pth1r,
Ndufs7, Nucleolin, Zfp157, Myo18b, Pde3b, Slc4a5, Akap17b, Acan, Sc5d, Map2, Alpk1, Sbf1, Nlgn1, Camk2d, Bclaf3, Spmip4, Guf1, Ap2a1, Kmt2b, Zranb3, Atg9a, Syt17, Ythdc2, Upp1, Bdkrb2,
Dhrsx, Sh3kbp1, Inpp4a, Itpr3, Sec23ip, Macrod1, Grsf1, Rc3h2, Carmil1, Pam, Prx, Hmg20b, Pak1, Naa25, Sfi1, Tmem273, Maml3, Sltm, Megf8, Cdc37l1, Dap3, Map3k21, Alms1, Helq, Sipa1,
Nup205, Abi3bp, Chm, Tbcd, Map7d2, Gabrr2, H2az2, 6430571L13Rik, Zfp574, Hapln3, Dhx30, Npepps, Dnajb4, Xdh, Pkn1, Bach2, Rimbp2, Selenoo, Ssbp1, Appbp2, Ehmt2, Smchd1, Osbpl11, Bcl2l14, Papolg,
Trpc5, Hace1, Plekhb2, Col27a1, Adipor1, Rap2c, Pdpn, Parn, Kcnip3, Rab17, Snx30, Prdm10, Ebf2, Col3a1, Plekhg3, Cenpo, Ptpn4, C5ar1, Sycp2, Rpl37, Ift38, Kcnt2, Fbxo10, Kif21b, Mrps15,
Cspp1, Dnajc27, Gramd4, Dsp, Armh1, Tmem181a, Samhd1, Sema4a, Sh3glb2, Nom1, Gsdmc2, 3110009E18Rik, Csf2ra, Dpy19l1, Osmr, Ddx11, Kdm1b, Rpl7a, Rgs10, Lpcat2, Drp2, Pja1, Mvp, Obscn, Rbm22,
Tasl, Speg, Calm1, Grik5, Tfg, Gale, Cmip, Zfand6, Akap4, Nr2f6, Fam120a, Rgl2, Cfap65, Parp9, Hspa8, Bahcc1, Golim4, Rad23b, Ndrg3, Slco4c1, Mettl21a, Nagk, Mfsd12, Utp15, Per1,
Septin6, Elmod2, Afm, Islr, Bend7, Itih6, Epha7, Dennd2c, Psmd12, Dync1i1, Nipsnap2, Muc16, Lamc1, Spef2, Elk4, C1rl, Wnk4, Xrra1, Gpn3, Uba6, Ncaph, Nudc, Tfam, Zfp553, Gosr1,
Tgfbrap1, Atp2a2, Psmc5, Pappa2, Apool, Asap1, Eif3h, Acadvl, Rngtt, Trim26, Ybx2, Fbxo6, Mei1, Prdm5, Il13ra2, Il17rb, Hnrnpk, Cog5, Cenpc1, Col4a4, Gpr107, Abl2, Kctd18, Adhfe1, Klhl12,
Rbpms, Usp5, Bcl9l, Ahsa1, Mmel1, Hmgn3, Dync1i2, Degs2, Rbm6, Trmt6, Ptprd, Misp, Kif15, Zfp142, Acap2, Ugt3a1, Mrps10, Apeh, Ankra2, Lrp6, Tceal9, Trpm5, Aacs, Cfap69, Trmt9b,
Spon2, Card6, Atf1, Postn, Gars1, Kpna2, Tmem171, Cenpp, Igdcc4, Tufm, Lrpap1, Myl12a, Hilpda, Lin37, Btbd2, Cirsr, Foxj3, Fndc3b, Negr1, Dctn4, Polb, Pfdn5, Anks6, Ppp4r3b, Adm,
Sgk1, Stat4, Malsu1, Zfp608, Tmem50b, Fbxo34, Atoh8, Hsd17b12, Hs6st3, Slc6a14, Ccnd2, Ripor1, Czib, Slc75a1, Setdb1, Nt5c1a, Adissp, Tacc1, Atxn7, Abcc5, Patl1, Dnah6, Comt, Dcaf8, Zmym1,
Mrps9, Cnrip1, Rnf19b, Nceh1, Hsf4, D630045J12Rik, Camta2, Iars1, Pusl1, Arhgap6, Dgkz, Clcc1, Ucp3, Fam13c, Bank1, Dhx57, Bag1, Mast2, Casd1, Sanbr, Mapk10, Jtb, Trp53bp1, Usp54, C9orf72,
B2m, Znhit6, Sos2, Galnt11, Tkt, Gnl3, Lama3, Samd1, Gpr137, Ltn1, Zcchc17, Ccdc178, Csnk1g2, Plaa, Pasd1, Tapbp, Gas6, Phldb2, Fhad1, Islr2, Grhl2, Mbtps2, Thumpd2, Rb1cc1, Myo7b,
Mapkap1, Cox7c, Rbfox2, Dctn2, Afap1l2, Jrkl, Psmd6, Ssr4, A830018L16Rik, Hook2, Tpm2, Mms19, Efemp2, Prdx2, Sctr, Cadm4, Gfpt1, Creb5, Ncoa2, Spag4, Hibch, Rtcb, Mtnr1a, Spen, Shroom4,
Sytl3, Unk, Slc37a2, Cers2, Dnajc11, Lig3, Flnb, Wdr82, Csgalnact2, Nme7, Khk, Tmsb15a, Aprt, Wdr44, 1500009L16Rik, Scyl1, Usp47, Zcwpw2, Tns3, Nr1d2, U2af1l4, Greb1l, Mthfd1, Adap1, Ranbp3,
Enpp2, Gk5, Rfc2, Arap2, Tspan17, Tmco4, Ddhd2, Septin8, Hecw2, Uhrf2, Nelfa, Col9a3, Itga2, Pcdh19, Ccdc93, Asb11, Ppm1a, Sugp2, Snx6, Msn, Foxo4, Heph, Exoc7, Fbxl6, Fam32a,
Tmem129, Cnr1, Rnf40, Ccng2, Btnl1, Rpa1, Atp2b4, Slc66a3, Kndc1, Pcnp, Unc13b, Ufd1, Scaf8, Dph7, Pla2g4c, Vamp8, Ech1, Kalrn, Espnl, Trhde, Arhgap4, Hook3, Fgd1, Rnf123, Carf,
Calcoco2, Hmcn1, Gabre, Fhip2a, Oxnad1, Selenbp1, Ptprn, Pask, Btn1a1, Adamtsl2, Usp4, Prpf4, Cx3cl1, Gpx4, Hpgd, Ntsr1, Rps14, Dedd2, Bzw2, Atad2, Dennd4b, Zfp638, Lpgat1, Txndc12, Ppp3cb,
Col14a1, Bhmt, Hectd1, Supt5, Sema4f, Lgmn, Ppil2, Nectin3, Gria4, Sec22a, Tle5, Nup62cl, Slc27a6, Ccdc88b, Sbf2, Nsd2, Itpk1, Pparg, Pcnx3, Ptk7, Dock5, Rbm26, Galnt18, Slc29a1, Htra2,
Gpr63, Pls1, Cc2d2a, Txlna, Lysmd4, Gigyf1, Rbp7, Ppia, Plk4, Ace2, Pabpc4, Cyp4f14, Rab40b, Psmd2, Rybp, Tpcn1, Slc22a5, Slc16a1, Snx27, Cttnbp2, Awat1, Eri1, Tyro3, Itgb3bp, Lrrc40,
Cand1, Sftpb, Tac1, Ube2c, Tspan14, Map3k5, Kcns1, Gimap7, Slc25a53, Hgd, Etv6, Fam3a, Actr10, Dut, Cdh26, Nsa2, Gtpbp10, D5Ertd579e, Aif1, Map7d3, Kctd3, Zc3h7b, Obsl1, Nabp1, Tceanc,
Zer1, Extl3, Pbx2, Srp14, Ophn1, Ica1, BC005624, Med4, Anapc2, Agtrap, Eml4, Rabep2, Msr1, Ddah2, Lsm2, Tjap1, Cux1, Vcp, Nup155, Atp5mj, Mtus1, Myo1f, Naca, Ccdc9, Cd74,
Atg12, Dock4, Wdr6, Snapc3, Kpna1, Chrd, Ccser2, Als2cl, Pmvk, Abcf1, Ssbp3, Ttc39c, Lrch3, Sqstm1, Kif5c, Tcf7, Zfx, Snx2, N4bp3, Sat1, Nop10, Samd10, Ccdc68, Styx, Kcnt1,
Tecr, Camsap2, Wdr45, Adam22, Gse1, Kdm5d, Sri, Heg1, Ankar, Aaas, Ppfia1, Cul3, Mycbpap, Rpl18, Clta, Npat, Papln, Ubtd2, Mctp2, Baz2a, Tbx19, Syt6, Ptpa, Enoph1, Hey2,
Lmcd1, Tgfbi, Asxl1, Hs6st2, Polr2e, Ccdc120, Phf20l1, Rhcg, Dach2, Arfgef2, Lancl3, Svil, Dusp7, Myo6, Arhgef39, Hspa5, Uba52, Ropn1l, Cstf2, Atp5f1a, Bcl11a, Rnf39, Gm14569, Scml1, Chuk,
Itprid1, Cry1, Elfn1, Smarcd3, Htt, Med23, Deaf1, Slc2a13, Cltrn, Caps2, Timm17a, Cdh17, Rreb1, Fbn2, Prpf19, Cmtm5, Tstd1, Ncapd2, Pdp1, Hspbp1, Slc39a11, Gpatch1, Nhs, Got1, Letm1,
Brd3, Jph1, Tmem127, Paip1, Ormdl2, Aqp3, Cnot6l, Nup188, Prkaa1, Gnas, Glul, Ccnh, Sytl5, Brsk2, Lta4h, Cenpt, Shc3, Arrdc4, Rfx3, Dennd1b, Zdhhc2, Dars1, Cds2, Ppp2ca, Mcmdc2,
Epb41l2, Uaca, Baz1a, Rhou, Slc39a14, Abcb4, Rhbg, Eipr1, Ckb, Arhgef3, Adgrf3, Nin, Cdc6, Asb12, Aff2, Psmb2, Chi3l1, Tm9sf2, Evi5l, Copz1, Kdr, Marchf6, Ascc2, Fam131a, Spats2,
Dazap1, Tet1, Cmc4, Ndufa8, Tspan3, Epsti1, Zbtb14, Tmem38b, Hmgcll1, Rnf25, Pgm2, Rpl10, Lhx9, Prrc2a, Scn11a, Pikfyve, Nt5c2, Znhit1, Acvr2a, Tmem52b, Eeig1, Smyd2, Gpr85, Wipf1, Iqgap3,
Fcf1, Sem1, Ntng1, Cfap36, Nupr1, Tpd52l1, Mrpl44, Nrm, Clnk, Camk4, Nrdc, Sh3rf2, Maea, Hspbap1, Ppfia4, Endov, Bin1, Tle4, Eif3e, Garin1a, Rrm2b, Atf2, Vma21, Zrsr2, Ero1b,
Hcfc2, Elp1, Vax2, Lcp1, Pi4ka, Dab2, Rps12, Adss2, Uevld, Gnpat, Dusp11, Setd2, Ap3b1, Usp49, Hspa12b, Fbxo25, Vill, 4833420G17Rik, Fndc5, Hyal1, Usp20, Ncapg, 2310057M21Rik, Prodh, Hopx,
1700066M21Rik, Plin3, Lmbrd2, Itm2b, Khdc4, Wrn, Lrrc34, Actg2, Vamp7, Vav2, Dis3, Lpcat4, Csmd1, Vegfb, Mtch2, Gemin8, Nxph4, Zkscan5, Dusp23, Il23a, Plaat3, Bbc3, Tcerg1, Slc6a12, Hdgf,
Parp14, Mtmr3, Metap2, Amtn, Arf3, Gabrg1, Pld5, Rasgrp2, Igf1r, Frmd7, Fam199x, Lypd6b, Gdpd2, Rbmx, Agpat5, Usp30, Fgf21, Chmp6, B4galnt2, Pitpnm2, Exoc6, Hectd3, Lig1, Col16a1, Srm,
Ccdc28b, Rgs14, Dpm2, Ecpas, Plac1, Scaper, Tmtc4, Abhd18, Aox1, Mrpl43, Bmpr1b, Scoc, Arhgef18, Zfc3h1, Entpd2, Rundc1, Tead2, Max, Srf, Svep1, Fbxo38, Htatip2, Pnkp, Klhl20, Fn1,
Ufm1, Ago2, Relch, Slc44a4, Tns1, Arid3b, Ctns, Itprid2, Rap1a, Podn, Brd7, Plekhd1, Ankrd17, Mrps23, Pdcd4, Syn1, Grm7, Cntnap3, Mospd2, Cip2a, Cutc, Slc25a5, Tamm41, Depdc1b, Cdh6,
Senp7, B4galnt3, Stt3a, Eda2r, Mlip, Cadm3, Duox1, Ppp3ca, Magi3, Map2k3, Grpel1, Enox2, Anxa10, Nle1, Ciapin1, Ugt2b34, Ppp1r12a, Tph1, Stambpl1, Creld1, Spata25, Sobp, Tfe3, Ppm1k, Hacl1,
Traf3ip3, Sh2b3, Plcl2, Baz2b, Chmp4b, Mcm6, Rfk, Rdh10, Dynlt2b, Atp6ap1, Igf2r, Kat6a, Sfxn3, Slc9a7, Pnck, Hmga2, Lama2, Pank1, Plekha8, Mtrr, Foxp4, Myo10, Tpd52l2, Snrpc, Macroh2a2,
Ptgr1, Plxnb3, Afap1l1, 4833439L19Rik, Plb1, Acp2, H13, Fam228b, Hycc2, Brd2, Dmtf1, Ppa1, Fam50a, Bambi, Nup153, Slc2a6, Znrf2, Trpm6, Clk1, Qtrt2, Sestd1, Dock9, Smpx, Maob, Slc7a5,
Asnsd1, Commd5, Exosc7, Sdccag8, Abcc10, Slc6a20b, Map2k2, Eif2b2, Art3, Spata6, Smarca5, Naxd, Sgta, Rnf207, Kcnq3, Cct6b, Zmym3, Dvl3, Sacm1l, Stom, Zdhhc15, Dmkn, Sh3d19, Grm8, Plekha5,
Zc4h2, Psmd5, Cul9, Stard3nl, Phkb, Cylc1, Pde9a, Iffo2, Clptm1l, Luzp1, Utp20, Arfip1, Dmwd, Prdm15, Mcm9, H2-T25, Slmap, Gyg1, Tmem175, Socs6, Lmx1b, Lgalsl, Wwp2, Ubl7, Thada,
Atp2a3, Map7d1, Trim23, Pim2, Snx1, Atp6v1e1, Fgd3, Lsg1, Hmbs, Magi1, Shld2, Strip1, Qrfpr, Akap14, Avpr1a, Ect2, Dhx58, Cd99, Klf10, Tmem164, Mxd4, Hps3, Ap1s2, Gapvd1, Sptbn4,
Serpini1, Cd40, Serpina7, Adgrg2, Actb, Klf8, Glra3, Ptk2b, Klhl36, Aplp2, Drap1, Stk10, Ddx23, Krt7, Tpm3, Nrk, Faf1, Pwwp3a, Sh3bgrl, Ndufc1, Kansl2, Arr3, Rgs12, Ro60, Zfand2b,
Glg1, Mmgt1, Map2k5, Klhl10, Tex11, Nemp2, Sclt1, Cat, Etfb, Sema3f, Tspan6, Aco1, Cnih4, Emc10, Nup98, Stpg2, Slc39a13, Wdr97, Eif2ak4, Usp9y, Slc6a17, Fbxo41, Naxe, Elac2, Zfp449,
Casp9, Polr2a, Lpcat1, Kat7, Dhcr7, Pcdh12, Mettl22, Taok3, Epb41, Pold2, Rin3, Utp25, Unc5c, Cops8, Mgp, Esco1, Stk39, Efcab12, Efhc2, Foxp1, Slc35f2, Cuta, Bcorl1, Ccdc9b, Ndufa13,
Zfp451, Qdpr, Mroh5, Radx, Ankdd1a, Pik3r2, Crebbp, Erbb4, Kmt2e, Bin2, Eif4g3, Kcnd1, Lman2, Dus3l, Rnmt, Itgb6, Csnk2b, F9, Alcam, Dnttip1, Ahdc1, Cpsf1, Vsig8, Prkx, Trip6,
Zfr2, Morn5, Mtdh, Hivep2, Krt8, Naa15, Scrib, Krtcap2, Dnhd1, Glb1l, Elmo2, Fry, Hdhd5, Smc5, Fzr1, H2-T23, Slc26a4, Zfp92

Disease: nonpapillary renal cell carcinoma
A hereditary renal cell carcinoma that has material basis in a loss of 3p13-pter sequences.
Identifier: DOID:0050387
Parent terms: is a hereditary renal cell carcinoma
